Organism: Homo sapiens
Source: ChEA3 tissue library, prostate
Content: genes co-expressed with the factor in samples of this tissue

Co-expressed genes (300):
AF011889.5, CCDC180, SLC71A3P, TRGV3, RP11-505K9.4, STRIP1, POM121L9P, ZNF839, UBE2Q2P1, CSPG4P11, PDPR, AL365273.1, RP11-213G2.1, GBGT1, TRIOBP, RP11-252A24.2, GRIFIN, SDHAP1, SCIMP, ZNF337, PDPK2P, FER1L5, CHFR, CLCP1, POLR1HASP,
FAM90A2P, OR2A1, SPDYE18, ZFP92, PRSS2, CCL3L3, FDPSP7, ZBTB32, IDSP1, ZNRF2P2, AP1B1P1, RP11-392E22.5, ACTG1P10, SIGLEC14, SUGT1, HSFY2, CSPG4P5, RPL23AP51, AC016582.2, TRGV1, LDC1P, TMEM247, SIGLEC6, ARSLP1, ENPP7P1,
CTD-2666L21.1, NKAPP1, RBMY2CP, RBMY2DP, PARGP1, RP11-697N18.3, R3HDM2, PFN1P3, GS1-259H13.13, RP1-172N19.1, RP11-402G3.5, MRPL42P4, DMBT1, BPIFB9P, RFPL1, NFATC3, TSSK1B, TRGV5, RP11-433C9.3, SUZ12P1, RP11-166N6.3, ZNF154, CLDN34, ZNF839P1, GPR79P,
RAB40AL, RP11-303G3.6, RP11-182J1.14, AC000095.12, SIGLEC22P, RP13-33H18.1, AC025263.3, DEFB109B, RP11-15B24.3, AC055876.1, AC010642.2, ALPI, RP11-382B18.5, WFIKKN2, RP11-481L19.3, GOLGA2P2Y, GS1-600G8.4, FGF10, PARP4P3, DEFB109D, AC073135.8, CICP6, REG3A, RP11-192I24.1, CICP4,
ANKFN1, RP11-403I13.4, FIGNL2, GPR65, CCDC33, RP11-64D22.5, GLUD1P6, RP11-119D9.4, CSH1, GLUD1P2, GS1-124K5.8, CDX1, DEFB131A, RP13-228J13.10, RP11-586K12.13, SLC6A21P, RP11-605P22.1, IGKJ2, RP11-403P17.5, IFITM4P, RP11-343C2.7, RP11-106M3.2, RP11-236F9.2, PPP1R2P1, XX-FW81066F1.2,
RP5-937E21.8, INHCAP, RP11-1221G12.2, RP4-614O4.11, RP11-506K19.1, RP11-407P15.1, AC004381.8, RP11-307N16.6, ULK4P2, RP11-844P9.2, GOLGA8M, RP11-536C10.20, RP11-212P7.1, AC005779.2, RP11-402G3.3, RP11-403F21.4, AP005242.1, RP11-215A19.2, BMS1P21, CD99P1, RP11-384K6.6, PDXDC1, RP11-157L3.6, EEF1DP2, RP11-727A23.8,
OR2A42, PGA5, CYP4A26P, ANKRD62P1, RP1-37E16.12, CTD-2575K13.6, VPS11, CSH2, CYP4F24P, RP11-141C7.5, RP11-23J9.7, DGKK, RP4-809F18.1, RP11-885B4.2, CTD-2313N18.7, RP11-145E5.5, CAPN3, HCG27, CTD-2649C14.1, FAM238A, RP11-123K3.4, ENPP7P4, ZNF512, ENPP7P2, CEP164P1,
ANOS2P, GOLGA8O, SYNM, OR7E101P, RP11-342A23.1, RP11-100G15.10, CHST4, CLEC19A, RP11-474N8.9, CSPG4, RP13-210D15.4, RP11-100G15.12, PPP2R2D, IGKJ1, RBMY2BP, AC093063.2, AC023908.1, RP11-23J9.6, C3orf85, LILRA4, ABCB1, CTD-2285G11.1, AAMDC, TRDC, FAM74A3,
CYP2G1P, ENPP7P7, ANTXRLP1, OR6E1P, RP11-508N22.9, AC007228.8, ACSM5, OR9K1P, OR52V1P, OR5BT1P, RP11-193F5.4, PRSS51, UBE2Q2P11, CCL27, OR8T1P, CTD-2547E10.6, KLF17P2, RP11-795F19.5, RP11-536C10.12, IL21, EEF1DP7, KRT8P47, CCDC183, MOXD2P, PDE4DIPP4,
SAA2-SAA4, RP11-69H7.2, DASS-23B5.1, ATXN3L, PYY2, RP13-210D15.9, RP3-370M22.8, RP11-529H20.3, IMPA1P1, HAND2, ADGRG3, RP11-113C12.4, AP002884.2, NPY2R, NR2E3, ENPP7P3, CTXND1, RP11-726G1.1, UBE2Q2P6, GCSHP3, CTD-2207L17.1, ZNF705A, RP11-346J10.2, LINC00674, LRRC37BP1,
ULK4P1, PPP1R2P4, ADGRE1, RP11-343C2.9, MRPL35P3, UBE2Q2P16, LMOD1, CTB-161M19.2, CADM3, BMS1P7, RP11-98L5.5, ANKRD18CP, ACOT6, AC090774.2, OR5E1P, PGBD4P3, CYP4F25P, BMS1P3, CTXN2, OR5BK1P, BCRP7, RTL1, OR7E12P, DEFB109A, ACKR5,
RP11-141C7.2, RP11-77K12.5, CTD-2104P17.1, AGAP13P, TBC1D26, FAM86KP, CCDC175, ZCCHC18, LGALS17A, RP11-55J15.2, ENDOU, PTP4A1P6, SULT1A2, RP11-369J21.13, PKD1L3, TPTE2P5, CSPG4P13, RP11-266K4.1, TRGV4, AC093724.2, CARD14, TANGO6, LGALS9DP, RP11-84A14.6, SLC45A4

Transcription factor: JRK (Jrk helix-turn-helix protein)
